Organism: Homo sapiens
Source: miEAA, miRWalk GO mature

microRNAs (29):
- hsa-let-7c-5p
- hsa-let-7a-5p
- hsa-miR-7-5p
- hsa-miR-484
- hsa-let-7b-5p
- hsa-miR-92a-3p
- hsa-miR-331-3p
- hsa-miR-16-5p
- hsa-miR-30c-5p
- hsa-miR-122-5p
- hsa-miR-877-3p
- hsa-miR-34a-5p
- hsa-miR-30a-5p
- hsa-let-7e-5p
- hsa-miR-324-5p
- hsa-miR-615-3p
- hsa-miR-598-3p
- hsa-miR-320a-3p
- hsa-miR-935
- hsa-miR-941
- hsa-miR-760
- hsa-miR-1296-5p
- hsa-miR-1-3p
- hsa-miR-10a-5p
- hsa-miR-24-3p
- hsa-miR-1260b
- hsa-miR-222-3p
- hsa-miR-124-3p
- hsa-miR-652-3p

microRNA set: GO0000127 transcription factor tfiiic complex
